Gene set: s6k2
Species: Homo sapiens
Database: Harmonizome dataset GeneRIF Biological Term Annotations
Set type: biological term
Association: gene-biological term associations from literature-supported statements describing functions of genes
Measurement: association by literature curation

Genes (9):
EIF4EBP1 ERBB4 H3-4 MTOR PIK3R3 RPS6KA2 RPS6KB1 RPS6KB2 YY1
